growth factor activity
Bos taurus, Gene Ontology annotations

The function that stimulates a cell to grow or proliferate. Most growth factors have other actions besides the induction of cell growth or proliferation.

Identifier: GO:0008083
Parent terms: is a receptor ligand activity
Aspect: molecular function
Evidence codes: IBA biological aspect of ancestor; IDA direct assay; IEA electronic annotation; ISS sequence or structural similarity

Genes annotated directly (10):
- CNTF (ciliary neurotrophic factor): enables, IBA; IEA
- FGF1 (fibroblast growth factor 1): enables, IEA; ISS; IBA
- HBEGF (heparin binding EGF like growth factor): enables, IBA; IEA
- IL12B (interleukin 12B): contributes to, IEA
- IL7 (interleukin 7): enables, IEA; ISS
- NENF (neudesin neurotrophic factor): enables, IBA; IEA
- PDGFA (platelet derived growth factor subunit A): enables, IEA; ISS
- PGF (placental growth factor): enables, IEA; ISS; IBA
- PTN (pleiotrophin): enables, IEA; ISS; IBA
- VEGFA (vascular endothelial growth factor A): enables, IDA PMID:2798412; IEA; IBA

Genes annotated directly: enables, IBA (13):
- AMBN (ameloblastin)
- AREG (amphiregulin)
- BDNF (brain derived neurotrophic factor)
- BTC (betacellulin)
- CDNF (cerebral dopamine neurotrophic factor)
- CSF3 (colony stimulating factor 3)
- EREG (epiregulin)
- GH1 (growth hormone 1)
- LIF (LIF interleukin 6 family cytokine)
- MANF (mesencephalic astrocyte derived neurotrophic factor)
- NGF (nerve growth factor)
- NTF3 (neurotrophin 3)
- REG3A (regenerating islet-derived 3 alpha)

Genes annotated directly: enables, IEA (63):
CSF1 IL2 EPGN IL4 PSPN IL9 BMP4 INHBE BMP3 CSF2 IL5 IL11 INHBA IGF1 PIR NODAL FGF13 BMP8B LEFTY1 GDF10 VEGFC OSGIN1 FGF21 AMH IL3
GDF7 BMP5 FGF14 INHBB GDF6 BMP8A TGFB3 GDNF A0ABI0NRY1 BMP15 PDGFB MSTN PDGFD GDF11 GDF15 CRIPTO RABEP1 BMP6 IL6 PDGFC GDF2 BMP7 BMP10 LOC112445031 BMP2
GDF9 INHA GDF5 GDF3 RABEP2 MDK LEFTY2 FGF12 TGFB2 INHBC TGFB1 IL12A FGF9

Genes annotated directly: enables, IEA; IBA (21):
ARTN, FGF10, FGF16, FGF17, FGF18, FGF19, FGF2, FGF20, FGF22, FGF23, FGF3, FGF4, FGF5, FGF6, FGF7, FGF8, IGF2, LOC618377, NRTN, NTF4, VEGFB
